Gene set: p28
Species: Homo sapiens
Database: Harmonizome dataset GeneRIF Biological Term Annotations
Set type: biological term
Association: gene-biological term associations from literature-supported statements describing functions of genes
Measurement: association by literature curation

Genes (7):
- IL6ST (interleukin 6 cytokine family signal transducer)
- IRF8 (interferon regulatory factor 8)
- IRF1 (interferon regulatory factor 1)
- TP53 (tumor protein p53)
- EBI3 (Epstein-Barr virus induced 3)
- IL27 (interleukin 27)
- RARB (retinoic acid receptor beta)
